acrosome assembly
Sus scrofa, Gene Ontology annotations

The formation of the acrosome from the spermatid Golgi.

Identifier: GO:0001675
Synonyms: acrosome formation
Parent terms: is a developmental process involved in reproduction; is a cellular component assembly involved in morphogenesis; is a cellular process involved in reproduction in multicellular organism; is a secretory granule organization; is a organelle assembly; part of spermatid development
Child terms with annotated genes: proacrosomal vesicle fusion (1)
Aspect: biological process
Evidence codes: IBA biological aspect of ancestor; IEA electronic annotation; ISS sequence or structural similarity

Genes annotated directly (2):
- ACRBP (acrosin binding protein): involved in, ISS; IEA
- PLN (phospholamban): involved in, ISS; IEA

Genes annotated directly: involved in, IBA (6):
SPACA1 CHN2 CCDC136 AGFG1 ZPBP A0A8W4FQS3

Genes annotated directly: involved in, IEA (9):
- ACTL9 (actin like 9)
- CFAP65 (cilia and flagella associated protein 65)
- CYLC1 (cylicin 1)
- FAM209B (family with sequence similarity 209 member B)
- GARIN1A (golgi associated RAB2 interactor 1A)
- IZUMO3 (IZUMO family member 3)
- PFN4 (profilin family member 4)
- SPINK2 (serine peptidase inhibitor Kazal type 2)
- SPPL2C (signal peptide peptidase like 2C)

Further genes annotated to more specific terms (1):
- SOX30 (SRY-box transcription factor 30)
